Organism: Homo sapiens
Source: Harmonizome dataset DEPOD Substrates of Phosphatases
Set type: phosphatase
Association: substrate-phosphatase associations from curation of literature and protein informatics databases
Measurement: association by data aggregation

Genes (4):
ABL1, ARHGAP35, FYN, PSTPIP1

Gene set: PTPN18
protein tyrosine phosphatase, non-receptor type 18 (brain-derived). The protein encoded by this gene is a member of the protein tyrosine phosphatase (PTP) family. PTPs are known to be signaling molecules that regulate a variety of cellular processes including cell growth, differentiation, the mitotic cycle, and oncogenic transformation. This PTP contains a PEST motif, which often serves as a protein-protein interaction domain, and may be related to protein intracellular half-live. This protein can differentially dephosphorylate autophosphorylated tyrosine kinases that are overexpressed in tumor tissues, and it appears to regulate HER2, a member of the epidermal growth factor receptor family of receptor tyrosine kinases. Two transcript variants encoding different isoforms have been found for this gene. [provided by RefSeq, Nov 2008] (NCBI Entrez Gene Database, 26469)
Link: http://www.koehn.embl.de/depod/showp.php?gene=PTPN18
